regulation of postsynaptic neurotransmitter receptor endocytosis
Homo sapiens, SynGO

GO term: GO:0099149

Annotated genes (30):
- HIP1 (huntingtin interacting protein 1): PMID 12839988 (intacttissue, cultneuron, confocal, optical, ip, knockout, overexpression, antibody)
- RALA (RAS like proto-oncogene A): PMID 19823667 (cultneuron, confocal, patchclamp, ip, knockout, rnai, overexpression, antagonist, antibody)
- PPP3R1 (protein phosphatase 3 regulatory subunit B, alpha): PMID 11733061 (intacttissue, field, knockout)
- IQSEC1 (IQ motif and Sec7 domain ArfGEF 1): PMID 20547133 (intacttissue, patchclamp, wb, generic, ip, y2h, knockout, rnai)
- SIRT2 (sirtuin 2): PMID 28793258 (intacttissue, cultneuron, confocal, patchclamp, field, wb, knockout, antagonist)
- OPHN1 (oligophrenin 1): PMID 24966368 (intacttissue, cultneuron, confocal, patchclamp, optical, rnai, overexpression, antagonist)
- ATAD1 (ATPase family AAA domain containing 1): PMID 21496646 (intacttissue, cultneuron, confocal, optical, knockout)
- NEDD4 (NEDD4 E3 ubiquitin protein ligase): PMID 21148011 (cultneuron, confocal, generic, wb, rnai, overexpression)
- NRG1 (neuregulin 1): PMID 16221846 (intacttissue, cultneuron, confocal, patchclamp, field, overexpression)
- PIP5K1C (phosphatidylinositol-4-phosphate 5-kinase type 1 gamma): PMID 22243752 (intacttissue, cultneuron, confocal, patchclamp, wb, generic, rnai, overexpression)
- ITGB3 (integrin subunit beta 3): PMID 18549786 (cultneuron, confocal, patchclamp, overexpression, antagonist)
- PACSIN1 (protein kinase C and casein kinase substrate in neurons 1): PMID 16617342 (intacttissue, cultneuron, nonneuron, confocal, ip, y2h, overexpression); PMID 23918399 (cultneuron, confocal, rnai, overexpression)
- HPCA (hippocalcin): PMID 20852624 (intacttissue, patchclamp, rnai)
- SYNE1 (spectrin repeat containing nuclear envelope protein 1): PMID 15541315 (cultneuron, em, wffluo, wb, rnai)
- TSPAN7 (tetraspanin 7): PMID 22445342 (cultneuron, wffluo, rnai, overexpression, antibody)
- ARC (activity regulated cytoskeleton associated protein): PMID 17088211 (cultneuron, confocal, knockout, overexpression)
- SYNJ1 (synaptojanin 1): PMID 18987319 (cultneuron, patchclamp, optical, knockout, overexpression)
- HAP1 (huntingtin associated protein 1): PMID 15310851 (intacttissue, cultneuron, patchclamp, wb, ip, overexpression, antibody)
- NUMB (NUMB endocytic adaptor protein): PMID 26621723 (intacttissue, patchclamp, wb, generic, knockout, antibody)
- RNF216 (ring finger protein 216): PMID 24945773 (cultneuron, patchclamp, rnai, antibody)
- PICK1 (protein interacting with PRKCA 1): PMID 28855251 (cultneuron, confocal, wb, rnai, overexpression)
- USP46 (ubiquitin specific peptidase 46): PMID 26077708 (cultneuron, patchclamp, wb, rnai, overexpression)
- DRD4 (dopamine receptor D4): PMID 18832154 (intacttissue, cultneuron, confocal, patchclamp, knockout, antagonist)
- SCRIB (scribble planar cell polarity protein): PMID 25310985 (intacttissue, cultneuron, nonneuron, wffluo, patchclamp, ip, y2h, rnai, overexpression)
- LPAR1 (lysophosphatidic acid receptor 1): PMID 25996636 (intacttissue, confocal, patchclamp, wb, rnai, antagonist)
- DRD3 (dopamine receptor D3): PMID 16510729 (intacttissue, cultneuron, wffluo, patchclamp, wb, antagonist)
- AKAP5 (A-kinase anchoring protein 5): PMID 19169250 (cultneuron, confocal, ip, overexpression, antibody)
- EFNB2 (ephrin B2): PMID 19160501 (intacttissue, cultneuron, confocal, wffluo, patchclamp, wb, ip, knockout, overexpression, antibody)
- VAC14 (VAC14 component of PIKFYVE complex): PMID 22842785 (cultneuron, confocal, patchclamp, knockout, antibody)
- GSG1L (GSG1 like): PMID 26932439 (intacttissue, cultneuron, nonneuron, confocal, patchclamp, generic, knockout, overexpression, antibody)
